# septin band

Organism: Homo sapiens
Source: Harmonizome dataset COMPARTMENTS Text-mining Protein Localization Evidence Scores
Set type: cellular component
Association: protein-cellular component associations from automated text-mining of biomedical literature
Measurement: association by text-mining

A diffuse ring composed of a series of septin bars that run parallel to the long axis of the cell. This type of septin structure has been observed in a number of locations associated with polarized grown and/or deposition of new membrane, but not with cytokinesis, such as at the shmoo (mating projection) neck, at the junction between the mother cell and the germ tube (hypha) of a fungal cell growing filamentously. (Gene Ontology, GO_0032158)

Genes (2):
NIM1K SEPTIN5
